# negative regulation of mammary gland epithelial cell proliferation

Organism: Sus scrofa
Source: Gene Ontology annotations
Aspect: biological process
Evidence codes: IEA electronic annotation

Any process that stops, prevents or reduces the rate or extent of mammary gland epithelial cell proliferation.

Genes annotated directly (3):
- BRCA2 (BRCA2 DNA repair associated): involved in, IEA
- GATA3 (GATA binding protein 3): involved in, IEA
- ROBO1 (roundabout guidance receptor 1): involved in, IEA

Identifier: GO:0033600
Synonyms: down regulation of mammary gland epithelial cell proliferation; down-regulation of mammary gland epithelial cell proliferation; downregulation of mammary gland epithelial cell proliferation
Parent terms: is a regulation of mammary gland epithelial cell proliferation; is a negative regulation of epithelial cell proliferation; is a negative regulation of multicellular organismal process
Regulates: negatively regulates mammary gland epithelial cell proliferation
